# Posterior presomitic mesoderm(pPSM) cell, Posterior presomitic mesoderm

Organism: Homo sapiens
Source: CellMarker 2.0
Tissue: Posterior presomitic mesoderm
Condition: normal

Marker genes (3):
- MSGN1 (mesogenin 1): experiment (PMID 31915384)
- RSPO3 (R-spondin 3): experiment (PMID 31915384)
- TBX6 (T-box transcription factor 6): experiment (PMID 31915384)

Papers: In vitro characterization of the human segmentation clock. Nature 2020 (PMID 31915384)
